chemical compound accumulation: increased rate (aspartate(1-))
Saccharomyces cerevisiae S288C, Saccharomyces Genome Database phenotype annotations

Parent terms: is a chemical compound accumulation: increased rate

Genes whose perturbation gives this phenotype (1):
- AVT6 (aspartate/glutamate transporter): null, classical genetics, initial rate of uptake is increased PMID:20118605
